GO term: inosine biosynthetic process
Species: Rattus norvegicus
Database: Gene Ontology annotations
Description: The chemical reactions and pathways resulting in the formation of inosine, hypoxanthine riboside, a nucleoside found free but not in combination in nucleic acids except in the anticodons of some tRNAs.
Identifier: GO:0046103
Synonyms: inosine anabolism; inosine biosynthesis; inosine formation; inosine synthesis
Parent terms: is a inosine metabolic process; is a purine ribonucleoside biosynthetic process
Aspect: biological process
Evidence codes: IBA biological aspect of ancestor; IDA direct assay; ISO sequence orthology; ISS sequence or structural similarity

Genes annotated directly (2):
- Ak1 (adenylate kinase 1): involved in, IDA PMID:19049516
- Ada (adenosine deaminase): acts upstream of or within, ISO | involved in, ISS; IBA; ISO
